# ZKSCAN4 (zinc finger with KRAB and SCAN domains 4)

Organism: Homo sapiens
Source: ChEA3, Enrichr query co-occurrence library
Content: the 300 genes that most often appear with the factor in gene lists submitted for enrichment analysis

Co-occurring genes (297):
EGR1, NCOA3, BHLHE40, CTDSP2, HOOK2, PXDN, LRIG1, TXNIP, AURKB, TCF7L2, CHD6, SERPINB8, SOX4, HHAT, PTP4A3, COLEC11, BTG2, FZD9, PLPPR3, ARID5B, CHEK2, PCDHB16, POLR1B, DDIT4, ID3,
PIGU, ID2, DPYSL2, MELTF, EFNA1, ZKSCAN3, DHX8, DLEC1, MEIS1, CELSR1, MXD4, SGK1, FZD2, ZSCAN12, FEM1C, MRTFA, FOS, SMIM29, GADD45B, PRNP, NUAK1, ITM2C, CDKN1A, TRIB1, DUSP12,
TSC22D1, ZFP30, VSIG2, ZSCAN26, DDR2, RGS2, HECA, TSC22D3, PDPK1, ABCA1, SESN1, DDAH2, NREP, EFNA2, KLHL24, NR4A2, HYAL1, ARRDC3, PMEPA1, ATF3, HOOK1, TRAF3, MLF2, MEF2C, STAT1,
YPEL2, OSER1, FADS1, NFIA, RERE, POPDC1, IRF1, KLF4, CXCL10, PIK3IP1, HFE, MYLIP, VCAN, IER3, GDF15, MAFB, POLR1G, CSTB, FBXO32, BMF, COL18A1, CXCR4, TRIB2, LONP1, PMAIP1,
SMARCA2, PRDM1, MYC, H1-0, EEF2K, FZD1, ADM, IRF2BP2, FOXO3, RHOB, PKN1, SOCS2, THBS1, ZNF184, DNPEP, TINAGL1, FLNB, ID1, JUN, ANK1, BCL6, KLF9, SOCS3, DUSP6, B3GNT2,
IFIT3, SLC46A3, CADPS2, CDKN1B, FAM13A, ZFHX3, PIK3R1, H1-2, AHNAK, NEDD9, PGBD1, CCNG2, PGF, NFIL3, ZFP36L2, LPIN1, PFKFB3, FOSL2, GC, YPEL3, CITED2, TOB1, HSPA1A, HMOX1, CCL2,
SLC40A1, PLAG1, NFE2L3, COQ8A, NR1D1, RNF144B, CEP68, JARID2, SPATS2L, NFIX, ETS1, BIRC3, TBC1D4, NDRG1, CEBPD, SPRY1, H2BC21, RHOBTB1, MTUS1, CADM1, CSRNP1, FBXL20, ENC1, DUSP5, FMO4,
SLC7A11, FGFR1, MT2A, BCL11A, CD83, NR1D2, ZSCAN9, ERRFI1, LGALS3BP, ADAMTS1, TMEM14A, HNMT, PRKCSH, HEY1, CDKN2C, DHRS3, ATXN1, ETV5, ABTB3, CBX7, ST6GAL1, E2F2, CISD2, LPAR1, MGLL,
NEURL1, HHEX, FRAT2, ZSCAN16, CREBRF, FANCA, SGK3, CACNA1A, PER3, GDPD5, AXL, EFNB2, PHLDA1, ZSCAN2, TET1, TRPM2, TNS3, PELI2, SEC14L2, SH3PXD2A, SLC43A2, BBS10, LGALS12, PATZ1, HBP1,
ZKSCAN8, SLC19A2, NPPC, RND3, FOSB, ALDH5A1, BMP4, ABAT, KDM5B, GEM, RRAGD, KIF2C, DDOST, TNFAIP3, TRIM27, ZNF250, VEGFA, ARL4C, NR4A1, GATM, BHLHE41, RORA, NFKBIA, FOXC1, ARHGEF3,
KBTBD7, CMBL, ENPP2, SLC38A2, CSRNP2, ADRB2, PCMTD2, CREBL2, TBC1D2, GABARAPL1, TPM1, DYRK2, KLF6, CBX4, HLX, SORT1, SYNE1, HIVEP2, LRIG3, BTG1, CLK4, KIF11, DTX4, IFIT1, FRAT1,
IVNS1ABP, MEIS2, IFIH1, LOXL2, TLE1, FCGRT, SCAMP5, H2AC6, MTSS1, SOAT2, ABLIM1, CALHM2, RARA, EPHX1, THBD, NAPEPLD, IRF7, SORBS2, PDK2, ZMIZ1, RGCC, GLUL
